Organism: Homo sapiens
Source: Enrichr library ARCHS4 TFs Coexp
Set type: genes whose expression correlates most with the named gene across public RNA-seq samples
Resource: http://amp.pharm.mssm.edu/archs4

Genes (299):
AARS1 ABL1 ACACA ACIN1 ADAMTS7 ADGRL1 AHCY AKT1 AKT1S1 ALYREF ANKRD52 ANP32A AP2B1 AP3D1 APH1A ARFGAP1 ARHGDIA ATAD3A ATN1 ATXN2L ATXN7L3 B4GALNT4 B4GALT2 BAG6 BAX
BLTP2 BOP1 BTBD2 CAD CARM1 CBS CBX2 CCAR2 CCDC85C CDC42BPB CDH24 CDK16 CENPB CHAF1A CHD3 CHD4 CHERP CHTF18 CIC CIZ1 CLUH CNOT1 CNOT3 CPSF1 CPSF7
CSNK1E CTB-50L17.10 DAG1 DAZAP1 DBN1 DCAF15 DDB1 DDX39B DDX42 DDX54 DHX38 DHX9 DLST DOT1L DVL3 EEF1G EEF2 EHMT2 EIF3B EIF3C EIF4G1 EPHB4 ERCC2 ERF FAM168B
FASN FBN3 FBXL19 FOXM1 FSCN1 FUBP3 FUS GANAB GATAD2A GCN1 GIGYF1 GLYR1 GNB1 GOLGA2P7 GTF2I GTF3C1 H2AX HCFC1 HDGF HES3 HIRA HMGA1 HNRNPA1 HNRNPA3 HNRNPAB
HNRNPD HNRNPL HNRNPM HNRNPU HNRNPUL1 HNRNPUL2 HNRNPUL2-BSCL2 HS6ST1 HUWE1 HYOU1 IGF2BP1 INCENP INPPL1 INTS1 IPO4 IPO7 IRAK1 IRF2BP1 JPT2 KDM1A KDM4A KDM5C KHDRBS1 KHSRP KIFC1
KMT2B KMT2D KPNB1 LARP1 LDB1 LLGL1 LMNB1 LMNB2 LONP1 LRFN4 LSM14B LZTS2 MAML1 MARCKSL1 MAZ MBD3 MCM2 MCM3AP MDC1 MEGF8 MEN1 MOGS MTA1 MTA2 MTOR
MYBBP1A MYBL2 NACC1 NCAPD2 NCOR2 NDOR1 NELFB NES NEURL4 NFE2L1 NOC2L NONO NOP9 NSD2 NT5DC2 NUP188 NUP205 PARP1 PBX2 PCNX3 PELP1 PES1 PHGDH PIK3R2 PKM
PKN1 PLCG1 PLPPR3 PLXNA1 PODXL POLD1 POLE POLRMT POM121 POU5F1 PPP1R26 PPP5C PRKCSH PRMT1 PRPF19 PRPF8 PRR12 PRRC2A PRRC2B PSMD3 PTBP1 PTMS PTOV1 PTPA PTPN23
PTPRS PYCR1 RABL6 RAC3 RAD23B RAI1 RAVER1 RCC2 RCOR2 RECQL4 REPIN1 RNF40 SBF1 SCAF1 SCRIB SELENON SENP3 SEPHS1 SEPTIN9 SERBP1 SETD1A SF1 SF3A1 SF3A2 SF3B2
SFPQ SKI SLC1A5 SLC39A7 SLC4A2 SLC7A1 SMARCA4 SMARCC1 SMARCD1 SMG5 SMPD4 SND1 SNRNP200 SNRNP70 SNRPA SPINDOC SRCAP SREBF2 SRF SRRM2 SRRT SRSF1 SSRP1 STIP1 STRN4
SUPT6H SYMPK SYNGAP1 SZRD1 TAF15 TAF6 TAOK2 TBC1D16 TCF3 TCOF1 TEAD2 THOP1 TIMELESS TKT TNPO2 TOMM20 TOMM40 TRAF7 TRIM28 TRRAP TTLL12 TTYH3 TUBB U2AF2 UBA1
UBAP2L UBE2M UBE2S UBFD1 UBQLN4 UBTF UPF1 USP19 USP5 VANGL2 VARS1 WDR5 WDR6 WIZ YBX1 YKT6 ZC3H7B ZNF282 ZNF512B ZNF598 ZNF664 ZNF768 ZNF777 ZSCAN10

Set: ZBTB12 human tf ARCHS4 coexpression
